# zinc ion transmembrane transporter activity

Organism: Nakaseomyces glabratus CBS 138
Source: Gene Ontology annotations
Aspect: molecular function
Evidence codes: IEA electronic annotation

Enables the transfer of zinc (Zn) ions from one side of a membrane to the other.

Genes annotated directly (1):
- CAGL0M04301g: enables, IEA

Further genes annotated to more specific terms (1):
CAGL0E01353g

Identifier: GO:0005385
Parent terms: is a transition metal ion transmembrane transporter activity
Child terms with annotated genes: high-affinity zinc transmembrane transporter activity (1)
